Gene set: ADF-H/Gelsolin-like domain
Species: Homo sapiens
Database: Harmonizome dataset InterPro Predicted Protein Domain Annotations
Link: https://www.ebi.ac.uk/interpro/entry/IPR029006
Set type: protein domain
Association: protein-protein domain associations by sequence similarity to domain signatures
Measurement: association by computational motif search

Genes (24):
DBNL, GSN, SEC24A, FLII, SEC23B, DSTN, DBN1, GMFG, SCIN, SVIL, VIL1, AVIL, COTL1, CFL2, SEC23A, CFL1, VILL, GMFB, TWF1, CAPG, SEC24B, SEC24D, SEC24C, TWF2
